# Leydig cell hypoplasia due to LHB deficiency

Organism: Homo sapiens
Source: Orphanet rare diseases and associated genes

Associated genes (1):
- LHB (luteinizing hormone subunit beta): disease-causing germline mutation(s)

Identifier: ORPHA:325448
Parent terms: is a Leydig cell hypoplasia
